Organism: Homo sapiens
Source: ChEA3 tissue library, cervix
Content: genes co-expressed with the factor in samples of this tissue

Co-expressed genes (300):
ZNF22, GNG2, GASK1B, TRAC, SMIM26, ZNF91, DISC1, LGALS8, CDC42EP3, ZNF345, PIK3R1, MED4, SLC8A1, ZNF404, FAR2, PRPF18, PIP4P2, PRDM2, CR1, ROCK1, MPEG1, AKT3, IRAK3, APOBEC3F, BAZ2B,
ZNF528, ZNF254, ZNF813, IDS, FOXN3, TMF1, ADAMTS7P4, SLC38A6, HDX, LASP1NB, LIMS3, CTTNBP2NL, ARMCX4, CDH6, PPP1R3B, ZNF470, ARAP2, SMIM14, ARSD, CD96, LARP7, ANXA4, MAP9, HDAC9, FNIP2,
RCAN3, ZNF761, SLC1A2, SLC9A9, PAIP2, L3MBTL3, KCNE3, ZNF273, DAAM2, CREB1, TMEM132B, ARMH4, MEF2C, ADRA1A, RAMAC, BACH2, UCHL3, SPOPL, CHMP4A, IRAG1, CAPN5, GABARAP, ZNF736, LYPLAL1, RSU1,
NHSL2, IFNG, FGGY, ZNF808, SYNJ2BP-COX16, CHFR, SP140, RORA, ZNF141, NRP1, ZNF154, HOATZ, VCAN, ZNF32, TMEM98, MTURN, C3orf38, CWC15, ZFP30, DSE, TMPRSS11BNL, PLEKHO1, LAT, LARGE1, FTCDNL1,
PLBD1, KRT23, SNAPC1, UBE2Q2, ITGAL, ZNF429, TMEM128, KCNMA1, NMNAT1, CNN1, FAM161B, NCK2, LINC00674, XYLT1, EBPL, AKTIP, MAL, ADGRL3, ZNF536, ZNF702P, P2RX7, ZNF583, MAGI2, NXPE3, MOB1A,
IRAG2, SRARP, FLI1, ZNF701, GBGT1, ZNF415, AC112198.1, ZNF969P, LEF1, C7, ADAP2, EAF1, DHX29, TRPV2, ZNF737, STON1-GTF2A1L, ZNF267, CYLD, CUBN, PEG3, COX20, PLD5, ADCY10P1, TCEAL3, SNAP23,
SCN2A, PGM5, PLXNA4, ERICH2, TRDC, THSD7A, ARHGEF38, RPL23AP32, RAB18, HLA-DPB2, TMEM26, RORB, ZNF383, RASGRF2, ARHGEF25, ST3GAL6, PRKAG2, DUSP19, PTPRD, APBB1IP, BAALC, P2RY1, ELN, C3orf86P, CYP2U1,
MACC1, DPH3, GUCY1A1, ZNF718, SASH3, MOCS1, ADIPOQ, PCED1B, TUBA1A, ELMO1, SUGT1, INTS12, SLCO5A1, ZEB2, PIK3R6, SLC18A2, UBE2Q2P1, FRMD4A, ZNF880, NCAM1, PABPC5, NBDY, MORC3, ZNF468, CCDC146,
PTGIS, EXOC3L2, FABP5, TMEM200C, C21orf91, VSTM4, FRRS1L, DNAL1, PPFIA2, ZNF845, ZKSCAN7, IFNAR2, QTMAN, CGNL1, LAMA2, SCN3A, PAK3, KAZN, ZNF626, MRPS31, ZNF649, RP11-611L7.2, PLEKHM3, LDB2, ACYP2,
MICAL2, WASHC2C, CPQ, PRSS3P2, ZNF525, NSFL1C, TIAM2, ELF1, RP11-497H16.7, TRO, ANKRD6, PODN, CXCL14, SIRPA, SYT9, GOLGA8VP, ICA1, TECPR2, APBA1, TPTE2P2, NIN, ZDHHC20, GSTM5, SCEL, APIP,
KLF17P2, SEMA5A, TSLP, SNX18, ZBTB16, ASRGL1, PCDHA12, ZNF256, RNASE4, SCIMP, NDP, CAMK2A, HYDIN, STARD13, RP11-248C1.3, CLSTN2, DNAJB14, LCE3A, NXF4, ZNF600, CNIH3, SCN9A, ZNF135, RP11-815J4.6, ZNF585A,
STARD5, SERINC5, KALRN, DPT, MALL, RAB21, IGKV1-35, AK9, AMD1P1, MED28P8, PDXDC2P, HSD17B11, RUNX1T1, DDIT4L, LRRC74BNL, TRHDE, SEPTIN7, RP11-502F1.2, ZNF773, DPY19L4, SLIT3, SLC1A7, DGAT2, IFT38, DIP2C-AS1

Transcription factor: ZNF43 (zinc finger protein 43)
